GO term: regulation of SREBP signaling pathway
Species: Gallus gallus
Database: Gene Ontology annotations
Description: Any process that modulates the frequency, rate or extent of the SREBP signaling pathway.
Identifier: GO:2000638
Synonyms: regulation of SREBP-mediated signaling pathway; regulation of SREBP-mediated signalling pathway
Parent terms: is a regulation of cellular response to stress; is a regulation of intracellular signal transduction
Regulates: regulates SREBP signaling pathway
Child terms with annotated genes: negative regulation of SREBP signaling pathway (2); positive regulation of SREBP signaling pathway (3)
Aspect: biological process
Evidence codes: IEA electronic annotation

Genes annotated directly (1):
- AMFR (autocrine motility factor receptor): involved in, IEA

Further genes annotated to more specific terms (5):
SPRING1 INSIG1 ZBTB7B PAQR3 INSIG2
